Structure: R7AR
Species: Caenorhabditis elegans
Database: Alliance of Genome Resources curated wild-type expression
Description: Male sensory rays, neuron, striated rootlet
Identifier: WBbt:0004002
Parent terms: is a R7A; is a post-embryonic cell; part of ray 7 right

Genes expressed here (26):
- osm-12 (BBSome complex member bbs-7): (Nematoda Life Stage, in situ reporter) PMID:14520415
- sop-3 (Mediator complex subunit 1;Mediator of RNA polymerase II transcription subunit 1.1): (Nematoda Life Stage, in situ reporter) PMID:11171401
- mab-23 (DM domain-containing protein mab-23): (Nematoda Life Stage, in situ reporter) PMID:12231628
- che-2 (WD_REPEATS_REGION domain-containing protein): (Nematoda Life Stage, in situ reporter) PMID:10518500
- ceh-13 (Homeobox protein ceh-13): (Nematoda Life Stage, in situ reporter) PMID:12812794
- eat-20 (Abnormal pharyngeal pumping eat-20): (Nematoda Life Stage, immunohistochemistry) PMID:10655217
- pkd-2 (Polycystin-2): (Nematoda Life Stage, immunohistochemistry) PMID:11553327; (Nematoda Life Stage, in situ reporter) PMID:10517638; 2 more
- mab-21 (Protein male abnormal 21): (Nematoda Life Stage, in situ reporter) PMID:11500979
- lov-1 (Location of vulva defective 1): (Nematoda Life Stage, in situ reporter) PMID:10517638
- unc-130 (Forkhead box protein unc-130): (Nematoda Life Stage, in situ reporter) PMID:11018016
- ins-2 (putative insulin-like peptide beta-type 2): (Nematoda Life Stage, in situ reporter) PMID:11274053
- mab-3 (Protein male abnormal 3): (Nematoda Life Stage, in situ reporter) PMID:11003845
- arl-13 (ADP-ribosylation factor-like protein 13B): (Nematoda Life Stage, in situ reporter) PMID:15314642
- cat-2 (Biopterin-dependent aromatic amino acid hydroxylase family profile domain-containing protein;Tyrosine 3-monooxygenase): (Nematoda Life Stage, in situ reporter) PMID:10572056
- mec-6 (Mechanosensory abnormality protein 6): (Nematoda Life Stage, in situ reporter) PMID:12478294
- ldb-1 (LIM domain-binding protein 1;LIM interaction domain-containing protein): (Nematoda Life Stage, in situ reporter) PMID:10993673
- bbs-1 (BBSome complex member BBS1): (Nematoda Life Stage, in situ reporter) PMID:14520415
- arl-6 (ADP-ribosylation factor-like protein 6): (Nematoda Life Stage, in situ reporter) PMID:15314642
- dmd-3 (Doublesex- and mab-3-related transcription factor dmd-3): (Nematoda Life Stage, in situ reporter) PMID:18550714
- mab-20 (Semaphorin-2A): (Nematoda Life Stage, in situ reporter) PMID:10648234
- osm-5 (Intraflagellar transport protein 88 homolog): (Nematoda Life Stage, immunohistochemistry) PMID:11290289; (Nematoda Life Stage, in situ reporter) PMID:11290289
- bbs-5 (BBSome complex member bbs-5): (Nematoda Life Stage, in situ reporter) PMID:15137946
- bbs-8 (Tetratricopeptide repeat protein 8): (Nematoda Life Stage, in situ reporter) PMID:14520415
- bbs-2 (BBSome complex member bbs-2): (Nematoda Life Stage, in situ reporter) PMID:14520415
- che-13 (Intraflagellar transport protein che-13): (Nematoda Life Stage, in situ reporter) PMID:12651157
- daf-25 (Dauer abnormal formation protein 25): (Nematoda Life Stage, in situ reporter) PMID:21124868
